Disease: diabetic ketoacidosis
Species: Homo sapiens
Database: Alliance of Genome Resources disease annotations
Description: A metabolic acidosis that is characterized by the shift of acid-base status of the body toward the acid side accompanied by the accumulation of ketone bodies in body tissues and fluids, resulting from uncontrolled diabetes mellitus.
Identifier: DOID:1837
Synonyms: diabetic acidosis; diabetic ketoacidoses; diabetic ketoses; diabetic ketosis; ketosis-prone diabetes mellitus; KPD
Parent terms: is a metabolic acidosis; is a Diabetes Complications; is a Ketosis
Evidence codes: IAGP association of genotype and phenotype; IEP expression pattern

Associated genes (3):
- AQP2 (aquaporin 2): marker, IEP PMID:12021537
- PAX4 (paired box 4): implicated, IAGP
- SERPINA7 (serpin family A member 7): marker, IEP PMID:6768790
